Organism: Mus musculus (genes given as human orthologs)
Source: Harmonizome dataset MPO Gene-Phenotype Associations
Set type: phenotype
Association: gene-phenotype associations from phenotyping studies of knockout mice
Measurement: association by various assays depending on phenotype

Genes (9):
- NRARP (NOTCH regulated ankyrin repeat protein)
- NDC1 (NDC1 transmembrane nucleoporin)
- GNAI3 (G protein subunit alpha i3)
- PSEN1 (presenilin 1)
- SMARCAD1 (SNF2 related chromatin remodeling ATPase with DExD box 1)
- DMRT2 (doublesex and mab-3 related transcription factor 2)
- TACC3 (transforming acidic coiled-coil containing protein 3)
- MESP2 (mesoderm posterior bHLH transcription factor 2)
- AXIN1 (axin 1)

Gene set: lumbar vertebral fusion
the union of one or more lumbar vertebrae into a single structure (Mammalian Phenotype Ontology, MP_0004621)
Link: http://www.informatics.jax.org/searches/Phat.cgi?id=MP:0004621
